Gene list: pericyte
Species: Homo sapiens
Database: Harmonizome dataset TISSUES Text-mining Tissue Protein Expression Evidence Scores
Description: One of the peculiar elongated cells with the power of contraction, found wrapped about the outside of precapillary arterioles, postcapillary venules, and capillaries. (BRENDA Tissue and Enzyme Source Ontology, BTO_0002441)
Set type: tissue
Association: protein-tissue associations from automated text-mining of biomedical literature
Measurement: association by text-mining

Genes (630):
TGFB1 TIMP1 PDGFB PDGFRB CCN2 ANGPT1 HBA1 HBA2 VEGFA MCAM MMP2 ANGPT2 FN1 COL1A2 SMAD3 CD34 SMAD2 RGS5 AKR1B1 CD248 AKT1 SMAD7 PPARG MMP13 F8
VWF TIMP2 MMP9 FGF2 ALB EDN1 CASP3 TNF FLT1 MMP1 CCL2 COL1A1 GFAP NES KDR PCNA GOT1 CD68 MMP14 EDA NOTCH3 THY1 GOT2 NOTCH4 LEP
PDGFC CLDN5 JUN ICAM1 FBLN2 GJB6 EDNRA CYP2E1 ADAMTS13 DLL4 RBP1 CSRP2 ALPP ALPG ALPL SMAD4 OCLN TAGLN CSPG4 MAPK8 VCAM1 NGFR EFNB2 ACTA1 BAX
CD44 CYGB DNTT ANXA5 CDH5 IL1B PROM1 TNC PTGS2 NOS3 TLR4 NOTCH1 PDGFRA MET IL6 SPP1 RPS6KB1 FOXD2 TJP1 DECR1 ROCK2 SERPINE1 CXCL12 CALD1 STAT3
THBS1 SERPINH1 IL10 TGFBR2 PDGFD KLF6 CCND1 PLG IGF1 TGFBR1 HIF1A ZNF267 SLC2A1 DDR2 HMOX1 LEPR TGFB3 ACE AGER TIE1 NID1 EPHB4 INS CDH2 MAPK3
NOX4 GLB1 DES LTBP1 SDC2 SLC45A2 PGF FGF1 TIMP3 FASLG KRT19 CAT NR1H4 IGFBP7 TNFSF10 ENG RAC3 RAC1 CCN1 NFKBIA SEPTIN4 VEGFC PARP1 GUCY2C NPR1
CD4 LAMB2 MTOR ACTA2 CNR1 CCR2 S100A4 NGF MRC2 SOD2 DDOST MIA2 MESP1 LDLR JAK2 CXCR3 PLAU MYH11 CD163 AQP4 ZHX2 CRYAB DLK1 COL18A1 BMP7
JAG1 EDNRB MMP3 STX2 ADAM17 NRP1 LGALS3 PPARA ITGAM ANPEP VEGFB KNG1 DCN ACVRL1 CXCL10 TP53 CCR5 HBEGF MECP2 PPCS CASP9 CCL5 DPP4 SYNM ESAM
SLC25A16 IFNA1 ENPEP HABP2 VCL FLT4 SELE EGFR COL3A1 BMP2 HMGB1 FOS NOX1 TSPO S1PR2 SRC LOX FGFR2 SMTN JUND RASAL1 TAP1 AIF1 ADAM12 GPX1
FOXS1 RXRA FTL SYP SHH RARB GPX5 GCLC THBS2 ITGA5 GPX4 PCBP3 PPARD F3 EIF2AK3 EDN3 OGN NAGLU ADM APOE RETN MMP25 CXCL11 RAMP2 FTH1
HGFAC MKNK1 GJA1 BCL2L1 NELL1 IL1A CDH1 MYOCD MMP7 PLIN1 RBPJ TRAM2 NR0B2 SEBOX SREBF1 GGT1 MSX2 NCAM1 AFP DNAH8 COL14A1 CAV1 SPARC VASH1 CTSS
PDPN DNAH1 IL22RA1 CDC42 CACNB3 APOD LHX2 RBMS3 PSMC6 NOS2 PTEN NT5E TPM1 NAGPA RAMP3 ACP3 PLVAP NFE2L2 CCL4 TBX1 REN CTSB TGFB2 NDN IGFBP3
CYP2S1 APLNR ACE2 PLIN3 ENPP2 IFNB1 BMP4 CXCL8 LYVE1 LTBP4 HGF TLR3 YARS2 DLK2 C5AR1 NDST1 EGFL8 CCN3 SOX9 SCARB1 MYEF2 ROCK1 CX3CL1 CBR1 BGN
EIF2AK4 MBTPS1 CD36 FLVCR2 MYD88 JAK1 SDC3 CYP11B2 CXCL1 H3-7 ATF6 CASP8 TNFRSF12A LRAT H3-3A H3-3B ACTB SP7 PCBP2 NINJ1 NLRP12 SCARB2 AGTR1 NGB GLI2
BAMBI DNM2 WNT10B ACTG1 MAT2A FMOD FOXO1 CD151 MARCKS PALD1 GPC4 S100A9 DLL1 MKI67 EGR1 LARP6 TF S1PR1 MYF5 PLA2G6 SMO PDGFA LYZ CXCL9 ADAM9
ZNF423 ABCC4 KLF2 GSTA3 ELANE GSTA4 GSTA2 DKK1 RNASEH2A FBL ENTPD5 GSTA1 PF4 MEF2C MGP GAPDH DAG1 NEURL1 MSX1 ANGPTL4 ATIC SORD HLA-B RUNX1 PLAT
CFDP1 STAT1 SOX2 KRT7 KRT18 IL22 IGF2R KAT5 ORC3 KLF10 CTAG1A FOXC2 PTPRC TERT RARA PLIN2 EXTL2 TMEM106B HAMP ETS1 RBP5 RPS5 MIF TFRC SST
TNS1 ADGRA2 MMP10 PLA2G4A RPTN GJB2 APP GLI1 CCR1 CTAG1B SOCS3 ECE1 ANG EPHA2 ID1 TLR2 HDAC1 RAC2 MFSD2A GSN IGF1R UBE4B DKK2 P4HA1 FBLL1
ATG4C ADAMTS1 ERAP1 SLC9A7 MIR21 BCL2 FLNA HSBP1 BSG C8B DBH MCC OAS1 TH CFLAR ENPP3 UTS2R ENTPD3 MAP3K13 SMURF2 UBA1 TRPM7 VLDLR SLC39A8 KRT4
PCSK7 GLRX ARHGAP18 ACTN1 STARD13 OPRM1 ACTN2 ARHGDIA FLNB RAP2B RAB1B SAR1A TNFRSF10B ROCK1P1 PKD2 GUCY1B1 TAC1 ACTN4 EIF3A FLNC APOBEC3A SERPINA5 MCRIP2 SDC1 PRELP
APOBEC3B HSP90AA1 PLCB4 PEX16 RBP4 ARF3 XIAP MT2A PLCB1 NBPF10 WDHD1 IRF7 UTS2 PEBP1 AGA RIGI TRPV4 TXNIP SOS1 MX1 EIF2S1 SERPINA4 GLO1 COX5A APOBEC3G
HLCS GLUL TXN METAP2 PCSK9 FES IL15 PPIB HSPA5 RPE65 ODC1 LUM PRKDC MGAM MSN TLR9 CEBPB LTBP3 RTN4 CDK4 LMCD1 OTOR LTBP2 FCGR1A ABCB4
SSTR2 SREBF2 EXTL1 KL KLRK1 TYMS IL17RE VCAN ADCY2 SKIL SMC6 NR1H3 MMP24 MIB1 ARSH MAPK4 ITIH1 NLRP4 FNTA SLC17A6 AZIN1 RARRES1 SERPINB4 MASP1 CD81
PNMT PTN ILK PTHLH KMT2E NPHS1 SNRPD2 DMGDH CES1 WNT5A FOXP3 LAMP1 RLN3 PNPLA3 MYL2 ASGR2 MYL12A RAE1 CCNB1 SLC16A6 WNT6 CCN4 CTSF C3 PSEN1
KCNMA1 ASGR1 CCR9 EEA1 PPP2R2B ATG7 DNMT3B TTR CDKN1A ITGB1 SSTR1 PPP2R2A H4C8 H4C3 H4C2 H4C1 H4C5 H4C15 H4C4 H4C14 H4C6 H4C11 H4C9 H4C12 H4C16
CYP7A1 H4C13 CX3CR1 NKX6-2 IRF6
